microRNA set: inner cell mass cell differentiation (GO:0001826)
Species: Mus musculus
Database: miEAA, GO Annotations indirect mature

microRNAs (14):
mmu-miR-129-1-3p, mmu-miR-1981-5p, mmu-miR-5127, mmu-miR-3064-5p, mmu-miR-802-5p, mmu-miR-150-5p, mmu-miR-350-3p, mmu-miR-1896, mmu-miR-672-5p, mmu-miR-3085-3p, mmu-miR-1971, mmu-miR-129-2-3p, mmu-miR-29a-3p, mmu-miR-3970
